GO term: cellular response to bile acid
Species: Macaca mulatta
Database: Gene Ontology annotations
Description: Any process that results in a change in state or activity of a cell (in terms of movement, secretion, enzyme production, gene expression, etc.) as a result of a bile acid stimulus.
Identifier: GO:1903413
Parent terms: is a cellular response to lipid; is a cellular response to oxygen-containing compound; is a response to bile acid
Aspect: biological process
Evidence codes: IEA electronic annotation

Genes annotated directly: involved in, IEA (4):
- ABCB4 (ATP binding cassette subfamily B member 4)
- DGKQ (diacylglycerol kinase theta)
- NR1H4 (nuclear receptor subfamily 1 group H member 4)
- GPBAR1 (G protein-coupled bile acid receptor 1)
